# negative regulation of ARF protein signal transduction

Organism: Homo sapiens
Source: Gene Ontology annotations
Aspect: biological process
Evidence codes: IEA electronic annotation

Any process that stops, prevents, or reduces the frequency, rate or extent of ARF protein signal transduction.

Genes annotated directly (1):
- GIT1 (GIT ArfGAP 1): involved in, IEA

Identifier: GO:0032013
Synonyms: down regulation of ARF protein signal transduction; down-regulation of ARF protein signal transduction; downregulation of ARF protein signal transduction
Parent terms: is a regulation of ARF protein signal transduction; is a negative regulation of small GTPase mediated signal transduction
Regulates: negatively regulates ARF protein signal transduction
